# Kupffer's vesicle (part 1 of 2)

Organism: Danio rerio
Source: ZFIN single-gene phenotypes, by affected structure or process
Aspect: zebrafish anatomy

Small but distinctive epithelial sac containing fluid, located midventrally posterior to the yolk cell or its extension, and transiently present during most of the segmentation period. Kupffer's vesicle has been compared to the mouse embryonic node.

Genes whose perturbation gives this phenotype (238):
- tead1a: (decreased size) AB/TU + MO1-tead1a + MO2-tead1a ZDB-PUB-190913-12; (motile cilium decreased length) AB/TU + MO1-tead1a + MO2-tead1a ZDB-PUB-190913-12
- tekt1: (motile cilium assembly decreased occurrence) hsc5Tg + MO1-tekt1 ZDB-PUB-171110-3; (has fewer parts of type Kupffer's vesicle motile cilium) hsc5Tg + MO1-tekt1 ZDB-PUB-171110-3; (epithelial cilium movement involved in extracellular fluid movement decreased process quality) hsc5Tg + MO1-tekt1 ZDB-PUB-171110-3
- fto: (decreased functionality) AB/TL + MO1-fto ZDB-PUB-140415-24; (cilium decreased length) AB/TL + MO1-fto ZDB-PUB-140415-24
- itgb1b: (decreased volume) WT + MO2-itgb1b ZDB-PUB-100929-2; (cilium decreased amount) WT + MO2-itgb1b ZDB-PUB-100929-2; (cilium decreased amount) WT + MO3-itgb1b ZDB-PUB-100929-2; 4 more
- vangl2: (increased size) vangl2<tk50f/tk50f> ZDB-PUB-100330-5; (motile cilium decreased length) vangl2<m209/m209> ZDB-PUB-100726-9; (motile cilium decreased amount) vangl2<m209/m209> ZDB-PUB-100726-9; 9 more
- fzd10: (motile cilium decreased length) TL + MO1-fzd10 ZDB-PUB-120106-14; (motile cilium decreased amount) TL + MO1-fzd10 ZDB-PUB-120106-14
- carmil3: (epithelial cell decreased amount) carmil3<sa19830/sa19830> (AB/TU) ZDB-PUB-211003-6; (decreased area) carmil3<sa19830/sa19830> (AB/TU) ZDB-PUB-211003-6; (decreased distribution) carmil3<stl413/stl413>; ha01Tg (AB/TU) ZDB-PUB-211003-6; 5 more
- camk2a (calcium/calmodulin dependent protein kinase II alpha): (decreased size) WT + MO2-camk2a ZDB-PUB-100719-59; (cilium decreased length) WT + MO2-camk2a ZDB-PUB-100719-59
- pkd2: (increased amount) pd1041Tg + MO9-pkd2 (AB) ZDB-PUB-210828-41; (increased distribution) pd1041Tg + MO9-pkd2 (AB) ZDB-PUB-210828-41; (motile cilium absent) WT + MO3-pkd2 + MO9-pkd2 ZDB-PUB-151004-3; 9 more
- sox32 (SRY-box transcription factor 32): (absent) sox32<ta56/ta56> ZDB-PUB-991102-11
- dnaaf6: (cilium immobile) dnaaf6<ja105/ja105> (TL) ZDB-PUB-180510-7
- cnpy1: (physical object quality) WT + MO1-cnpy1 ZDB-PUB-110609-42; (cilium decreased amount) WT + MO1-cnpy1 ZDB-PUB-110609-42; (cilium decreased length) WT + MO1-cnpy1 ZDB-PUB-110609-42
- cntrob: (cilium decreased length) WT + MO1-cntrob ZDB-PUB-180223-1; (cilium decreased amount) WT + MO1-cntrob ZDB-PUB-180223-1
- wnt8a: (cilium decreased length) TL + MO1-wnt8a ZDB-PUB-090106-17
- mbd3b: (motile cilium decreased length) AB/TU + MO3-mbd3b ZDB-PUB-190913-12; (decreased size) AB/TU + MO3-mbd3b ZDB-PUB-190913-12
- jazf1b: (cilium decreased length) WT + MO1-jazf1b ZDB-PUB-100910-34; (decreased size) WT + MO1-jazf1b ZDB-PUB-100910-34
- cdc14b: (cilium increased amount) s870Tg + MO3-cdc14b ZDB-PUB-110103-5; (cilium decreased length) WT + MO1-cdc14b ZDB-PUB-110103-5; (cilium decreased length) s870Tg + MO1-cdc14b ZDB-PUB-110103-5; 6 more
- wdr18: (bicellular tight junction disorganized) AB + MO1-wdr18 ZDB-PUB-110901-31; (cilium decreased amount) AB + MO1-wdr18 ZDB-PUB-110901-31; (cilium decreased length) AB + MO1-wdr18 ZDB-PUB-110901-31; 2 more
- mkks: (cilium decreased length) WT + MO3-mkks ZDB-PUB-170729-1; (cilium decreased length) TU + MO1-mkks ZDB-PUB-190912-3; (cilium spatial pattern) TU + MO1-mkks ZDB-PUB-190912-3; 1 more
- ak9: (motile cilium decreased amount) AB + MO1-ak9 ZDB-PUB-140821-3
- marcksa: (cilium decreased length) WT + MO3-marcksa ZDB-PUB-160825-7
- rab35b: (anatomical region spatial pattern) WT + MO1-rab35b ZDB-PUB-190822-7; (cilium decreased length) WT + MO1-rab35b ZDB-PUB-190822-7
- fsd1: (cilium decreased amount) AB + MO1-fsd1 ZDB-PUB-190131-1; (cilium decreased length) AB + MO1-fsd1 ZDB-PUB-190131-1; (cilium decreased amount) AB + CRISPR1-fsd1 ZDB-PUB-190131-1; 2 more
- cfap418: (motile cilium decreased amount) WT + MO1-cfap418 ZDB-PUB-160325-8; (decreased size) WT + MO2-cfap418 ZDB-PUB-160325-8; (motile cilium decreased amount) WT + MO2-cfap418 ZDB-PUB-160325-8; 1 more
- itgav: (cilium decreased amount) WT + MO2-itgav ZDB-PUB-100929-2; (decreased volume) WT + MO2-itgav ZDB-PUB-100929-2; (decreased volume) WT + MO3-itgav ZDB-PUB-100929-2; 6 more
- znf703: (decreased distribution) WT + MO1-znf703 ZDB-PUB-150904-15; (decreased size) WT + MO1-znf703 ZDB-PUB-150904-15; (lacks all parts of type Kupffer's vesicle motile cilium) WT + MO1-znf703 ZDB-PUB-150904-15; 3 more
- hs3st3l (heparan sulfate (glucosamine) 3-O-sulfotransferase 3-like): (has fewer parts of type ciliated cell inner dynein arm) WT + MO1-hs3st3l ZDB-PUB-130903-45; (has fewer parts of type ciliated cell outer dynein arm) WT + MO1-hs3st3l ZDB-PUB-130903-45; (motile cilium decreased speed) WT + MO1-hs3st3l ZDB-PUB-130903-45; 1 more
- cenpf: (cilium decreased amount) AB/TL + MO2-cenpf ZDB-PUB-170214-231; (cilium decreased length) AB/TL + MO2-cenpf ZDB-PUB-170214-231
- fzd2: (cilium decreased length) WT + MO2-fzd2 + MO3-fzd2 ZDB-PUB-061020-8; (cilium decreased amount) WT + MO2-fzd2 + MO3-fzd2 ZDB-PUB-061020-8
- atp6v0d1: (has fewer parts of type epithelial cell cilium) WT + MO1-atp6v0d1 ZDB-PUB-110817-6
- acvr1l: (dislocated yolk) acvr1l<m100/m100> (AB) ZDB-PUB-970210-6
- mapk8a: (motile cilium decreased length) mapk8a<n2/n2> ZDB-PUB-220331-13; (cilium assembly decreased process quality) mapk8a<n2/n2> ZDB-PUB-220331-13; (Kupffer's vesicle development decreased process quality) mapk8a<n2/n2> ZDB-PUB-220331-13; 1 more
- rab3ip: (morphology) WT + MO1-rab3ip ZDB-PUB-110131-38
- bbs4: (morphology) WT + MO3-bbs4 ZDB-PUB-170525-8
- cct2: (decreased size) WT + MO1-cct2 ZDB-PUB-100119-20
- camk2g1 (calcium/calmodulin dependent protein kinase II gamma 1): (cilium decreased length) WT + MO1-camk2g1 ZDB-PUB-100719-59; (decreased size) WT + MO1-camk2g1 ZDB-PUB-100719-59; (cilium decreased amount) WT + MO1-camk2g1 ZDB-PUB-100719-59
- hdac4: (cilium increased length) WT + MO6-hdac4 ZDB-PUB-180418-5
- gpc4: (ciliated cell oriented towards Kupffer's vesicle anterior region) gpc4<m119/m119>; hsc5Tg ZDB-PUB-100330-5
- rbp7a: (cilium decreased length) AB + MO1-rbp7a ZDB-PUB-150630-3
- mcm2: (motile cilium assembly decreased process quality) WT + MO3-mcm2 ZDB-PUB-181018-8; (motile cilium decreased length) WT + MO3-mcm2 ZDB-PUB-181018-8
- bbs1: (aplastic) WT + MO2-bbs1 ZDB-PUB-080408-14; (decreased size) WT + MO2-bbs1 ZDB-PUB-080408-14; (aplastic) WT + MO3-bbs1 ZDB-PUB-080408-14; 4 more
- fibpb: (cilium decreased amount) AB + MO1-fibpb ZDB-PUB-090204-7
- cd248b: (absent) AB + MO1-cd248b ZDB-PUB-190828-7; (decreased size) AB + MO1-cd248b ZDB-PUB-190828-7; (increased amount) AB + MO1-cd248b ZDB-PUB-190828-7
- cirop: (anatomical region spatial pattern) cirop<imb10/imb10> (AB) ZDB-PUB-211216-8; (left side increased amount) cirop<imb10/imb10> (AB) ZDB-PUB-211216-8
- ccdc32: (cilium decreased amount) WT + CRISPR2-ccdc32 ZDB-PUB-200422-157; (cilium decreased length) WT + CRISPR1-ccdc32 ZDB-PUB-200422-157; (cilium decreased length) WT + CRISPR2-ccdc32 ZDB-PUB-200422-157; 1 more
- bbs5 (Bardet-Biedl syndrome 5): (cilium spatial pattern) TU + MO1-bbs5 ZDB-PUB-190912-3; (cilium decreased length) TU + MO1-bbs5 ZDB-PUB-190912-3; (cilium decreased amount) TU + MO1-bbs5 ZDB-PUB-190912-3
- nudcd2: (cilium decreased length) TU + MO1-nudcd2 ZDB-PUB-210905-2; (cilium decreased amount) TU + MO1-nudcd2 ZDB-PUB-210905-2
- cftr: (absent) cftr<pd1049/pd1049> ZDB-PUB-150711-15; (unlumenized) cftr<pd1048/pd1048>; s870Tg ZDB-PUB-130403-23; (unlumenized) cftr<pd1049/pd1049> ZDB-PUB-130403-23; 6 more
- rab36: (cilium decreased length) AB/TL + MO1-rab36 ZDB-PUB-190517-5; (cilium decreased amount) AB/TL + MO1-rab36 ZDB-PUB-190517-5
- fstl1b: (9+0 non-motile cilium increased length) WT + MO6-fstl1b ZDB-PUB-241208-18
- clxn: (cilium movement process quality) clxn<ja201/ja201> ZDB-PUB-190627-16
- rpgrb: (cilium decreased length) WT + MO1-rpgrb ZDB-PUB-091023-28
- vgll4b: (decreased size) AB/TU + MO1-vgll4b + MO2-vgll4b ZDB-PUB-190913-12; (motile cilium decreased length) AB/TU + MO1-vgll4b + MO2-vgll4b ZDB-PUB-190913-12; (cilium decreased length) pt19Tg + MO1-vgll4b + MO2-vgll4b ZDB-PUB-190913-12; 2 more
- glis2b: (cilium decreased length) WT + MO1-glis2b ZDB-PUB-131025-1
- tbxta: (aplastic) tbxta<b195/b195> ZDB-PUB-961014-748; (aplastic) tbxta<b160/b160> (AB) ZDB-PUB-961014-748; (unlumenized) AB + MO1-tbxta ZDB-PUB-070907-29; 1 more
- tcp1 (t-complex 1): (decreased size) WT + MO1-tcp1 ZDB-PUB-100119-20
- tspan6: (decreased size) tspan6<tsu10ci/tsu10ci> ZDB-PUB-190803-9; (cilium decreased amount) tspan6<tsu10ci/tsu10ci> ZDB-PUB-190803-9
- apln: (decreased size) AB + MO1-apln ZDB-PUB-190622-4
- trip11: (decreased size) AB + MO1-trip11 ZDB-PUB-221203-7; (cilium movement quality) AB + MO1-trip11 ZDB-PUB-221203-7; (cilium decreased amount) AB + MO1-trip11 ZDB-PUB-221203-7; 1 more
- cfap298: (calcium-mediated signaling process quality) WT + MO2-cfap298 ZDB-PUB-150211-27; (cilium movement decreased process quality) WT + MO2-cfap298 ZDB-PUB-150211-27
- rfx2: (decreased functionality) WT + MO2-rfx2 ZDB-PUB-120112-1; (motile cilium decreased length) WT + MO2-rfx2 ZDB-PUB-120112-1
- ptger4a: (motile cilium decreased length) WT + MO2-ptger4a ZDB-PUB-140901-1; (has fewer parts of type Kupffer's vesicle motile cilium) WT + MO2-ptger4a ZDB-PUB-140901-1
- kcnip1a: (motile cilium decreased amount) AB + MO1-kcnip1a ZDB-PUB-140821-3
- pard3ab: (motile cilium decreased length) AB/EKW + MO1-pard3ab ZDB-PUB-140822-1; (has fewer parts of type Kupffer's vesicle motile cilium) AB/EKW + MO1-pard3ab ZDB-PUB-140822-1
- nkd3: (decreased size) WT + MO1-nkd3 ZDB-PUB-101004-30
- cfl1: (cilium increased length) AB + MO2-cfl1 ZDB-PUB-151226-2
- kics2: (motile cilium increased length) AB/EKW + MO1-kics2 ZDB-PUB-250119-2
- inpp5b: (cilium decreased length) WT + MO2-inpp5b ZDB-PUB-130710-85; (decreased size) WT + MO2-inpp5b ZDB-PUB-130710-85; (cilium decreased amount) WT + MO2-inpp5b ZDB-PUB-130710-85
- camk2b2: (calcium- and calmodulin-dependent protein kinase complex mislocalised posteriorly) WT + MO2-camk2b2 ZDB-PUB-100719-59; (decreased size) WT + MO2-camk2b2 ZDB-PUB-100719-59; (cilium decreased amount) WT + MO2-camk2b2 ZDB-PUB-100719-59; 1 more
- cep290: (cilium decreased length) AB/TU + MO7-cep290 ZDB-PUB-210623-4; (ciliary base absent) cep290<fb208/fb208> (AB/TU) ZDB-PUB-210623-4; (decreased size) WT + MO7-cep290 ZDB-PUB-110131-5; 1 more
- cep41 (centrosomal protein 41): (cilium non-functional) WT + MO1-cep41 ZDB-PUB-120117-22
- grk5l: (motile cilium increased length) WT + MO1-grk5l ZDB-PUB-130904-35
- tspan4a: (cilium decreased amount) tspan4a<tsu2cd/tsu2cd> ZDB-PUB-190803-9; (decreased size) tspan4a<tsu2cd/tsu2cd> ZDB-PUB-190803-9
- srgap3: (cilium increased length) AB/TL + MO1-srgap3 ZDB-PUB-190517-5
- ift122: (cilium decreased length) AB/TL + MO2-ift122 ZDB-PUB-100525-17
- sdc2: (decreased size) AB + MO5-sdc2 ZDB-PUB-130927-31; (motile cilium decreased length) AB + MO5-sdc2 ZDB-PUB-130927-31; (decreased size) s870Tg + MO5-sdc2 ZDB-PUB-130927-31; 4 more
- arhgef18b: (motile cilium decreased amount) AB + MO1-arhgef18b ZDB-PUB-140821-3
- ugdh: (calcium-mediated signaling process quality) ugdh<m310/m310> ZDB-PUB-140321-42; (increased diameter) ugdh<m310/m310> ZDB-PUB-140321-42
- fgf8a: (cilium decreased length) fgf8a<x15/+> ZDB-PUB-110103-5; (cilium decreased length) fgf8a<x15/x15> ZDB-PUB-110103-5; (cilium decreased length) WT + MO3-fgf8a ZDB-PUB-110713-70; 2 more
- aftphb: (motile cilium decreased amount) AB + MO1-aftphb ZDB-PUB-140821-3; (cilium movement decreased frequency) AB + MO1-aftphb ZDB-PUB-140821-3
- dnmt3bb.1: (decreased size) AB/TU + MO1-dnmt3bb.1 + MO2-dnmt3bb.1 ZDB-PUB-190913-12; (motile cilium decreased length) AB/TU + MO1-dnmt3bb.1 + MO2-dnmt3bb.1 ZDB-PUB-190913-12
- cdc14aa: (motile cilium decreased amount) AB + MO1-cdc14aa ZDB-PUB-121012-4; (motile cilium decreased length) AB + MO2-cdc14aa ZDB-PUB-121012-4; (cell decreased amount) s870Tg + MO1-cdc14aa ZDB-PUB-121012-4; 1 more
- wnt3a: (cilium decreased length) TL + MO1-wnt3a ZDB-PUB-090106-17
- arhgef11: (cilium decreased length) WT + MO1-arhgef11 ZDB-PUB-070212-15
- zbbx: (cilium movement decreased frequency) AB + MO1-zbbx ZDB-PUB-140821-3; (motile cilium decreased amount) AB + MO1-zbbx ZDB-PUB-140821-3
- poc1b: (cilium decreased length) WT + MO1-poc1b ZDB-PUB-091221-11; (motile cilium shortened) AB + MO3-poc1b ZDB-PUB-150719-2
- setdb2: (cilium decreased amount) WT + MO2-setdb2 ZDB-PUB-110128-11
- apela: (increased amount) AB + MO1-apela ZDB-PUB-190622-4; (decreased size) AB + MO1-apela ZDB-PUB-190622-4; (absent) AB + MO1-apela ZDB-PUB-190622-4
- nde1: (cilium increased length) WT + MO1-nde1 ZDB-PUB-110325-15; (decreased size) WT + MO1-nde1 ZDB-PUB-110325-15; (hypoplastic) WT + MO1-nde1 ZDB-PUB-110325-15
- gpr22a: (cilium disorganized) WT + MO1-gpr22a + MO4-tp53 ZDB-PUB-141022-1; (cilium decreased length) WT + MO1-gpr22a + MO4-tp53 ZDB-PUB-141022-1; (cilium has fewer parts of type Kupffer's vesicle axonemal microtubule) WT + MO1-gpr22a + MO4-tp53 ZDB-PUB-141022-1
- dharma: (absent) dharma<m168/m168> (AB) ZDB-PUB-990511-18
- rer1: (motile cilium movement quality) AB + MO2-rer1 ZDB-PUB-130403-6; (motile cilium decreased length) AB + MO1-rer1 ZDB-PUB-130403-6; (motile cilium decreased length) AB + MO2-rer1 ZDB-PUB-130403-6
- nudc: (cilium increased length) AB + MO1-nudc ZDB-PUB-151226-2
- fgf4: (motile cilium decreased length) WT + MO3-fgf4 ZDB-PUB-090616-6; (cilium decreased length) TU + MO2-fgf4 ZDB-PUB-170608-5
- tdp2b (tyrosyl-DNA phosphodiesterase 2b): (aplastic) WT + MO1-tdp2b + MO2-tdp2b ZDB-PUB-071129-9
- mcamb: (anatomical space decreased volume) s870Tg + MO3-mcamb ZDB-PUB-170608-5; (cilium decreased length) TU + MO3-mcamb ZDB-PUB-170608-5; (decreased size) s870Tg + MO3-mcamb ZDB-PUB-170608-5; 5 more
- gle1: (cilium movement decreased rate) AB + MO1-gle1 + MO2-gle1 ZDB-PUB-161231-4
- ppargc1a: (has fewer parts of type Kupffer's vesicle cilium) TU + MO1-ppargc1a ZDB-PUB-201120-93; (cilium decreased length) TU + MO1-ppargc1a ZDB-PUB-201120-93; (cilium assembly decreased process quality) TU + MO1-ppargc1a ZDB-PUB-201120-93
- gdf3: (spatial pattern) WT + MO2-gdf3 ZDB-PUB-171117-7; (left side mislocalised) WT + MO2-gdf3 ZDB-PUB-171117-7; (cell morphology) s870Tg + MO2-gdf3 ZDB-PUB-171117-7; 1 more
- ttc4: (cilium decreased length) WT + MO1-ttc4 ZDB-PUB-150411-2; (cilium decreased amount) WT + MO1-ttc4 ZDB-PUB-150411-2
- cygb2: (motile cilium decreased length) cygb2<pt801a/pt801a> (AB) ZDB-PUB-231215-10; (motile cilium has fewer parts of type Kupffer's vesicle axonemal central pair) cygb2<pt801a/pt801a> (AB) ZDB-PUB-231215-10; (lumen decreased fluid flow) cygb2<pt801a/pt801a> (AB) ZDB-PUB-231215-10; 1 more
- adsl: (cilium decreased length) AB/EKW + MO1-adsl ZDB-PUB-220209-9
- unc119a2: (morphology) WT + MO1-unc119a2 ZDB-PUB-120416-1
- dnai4: (epithelial cilium movement involved in determination of left/right asymmetry asynchronous) WT + MO1-dnai4 ZDB-PUB-180731-13; (epithelial cilium movement involved in determination of left/right asymmetry asynchronous) WT + MO2-dnai4 ZDB-PUB-180731-13
- fermt2: (malformed) ha01Tg + MO1-fermt2 ZDB-PUB-140513-402; (malformed) ha01Tg + MO2-fermt2 ZDB-PUB-140513-402
- nos2b: (cilium assembly decreased process quality) AB + MO3-nos2b ZDB-PUB-231215-10; (motile cilium decreased length) AB + MO3-nos2b ZDB-PUB-231215-10
- chrd (chordin): (dislocated yolk) chrd<m52/m52> (AB) ZDB-PUB-970210-6; (decreased size) WT + MO1-chrd ZDB-PUB-101011-54; (bilateral) WT + MO1-chrd ZDB-PUB-101011-54; 1 more
- trim32: (decreased size) WT + MO1-trim32 ZDB-PUB-060412-20; (morphology) WT + MO1-trim32 ZDB-PUB-081218-23
- tbx16: (motile cilium decreased length) tbx16<b104/b104> ZDB-PUB-130927-31; (physical object quality) tbx16<b104/b104> ZDB-PUB-130927-31; (motile cilium decreased amount) tbx16<b104/b104> ZDB-PUB-130927-31; 6 more
- ttc8: (decreased fluid flow) TL + MO3-ttc8 ZDB-PUB-100726-9; (decreased functionality) TL + MO3-ttc8 ZDB-PUB-100726-9; (motile cilium decreased length) TL + MO3-ttc8 ZDB-PUB-100726-9; 1 more
- dre-mir-129-2: (cilium decreased length) WT + MO1-dre-mir-129-2 ZDB-PUB-120612-8; (cilium decreased amount) WT + MO1-dre-mir-129-2 ZDB-PUB-120612-8
- aplnra: (cilium decreased amount) AB + MO1-aplnra ZDB-PUB-190622-4; (decreased size) AB + MO1-aplnra ZDB-PUB-190622-4; (absent) AB + MO1-aplnra ZDB-PUB-190622-4; 1 more
- septin6: (cilium decreased length) WT + MO1-septin6 ZDB-PUB-140402-8; (has fewer parts of type Kupffer's vesicle cilium) WT + MO2-septin6 ZDB-PUB-140402-8; (cilium decreased length) WT + MO2-septin6 ZDB-PUB-140402-8; 1 more
- atr: (decreased size) WT + MO1-atr ZDB-PUB-160226-15; (motile cilium decreased length) WT + MO1-atr ZDB-PUB-160226-15
- ahi1: (lacks all parts of type ciliated epithelial cell cilium) zf106Tg + MO1-ahi1 ZDB-PUB-111013-17
- nkd2a: (decreased size) WT + MO2-nkd2a ZDB-PUB-101004-30
- orc1: (cilium decreased length) WT + MO1-orc1 ZDB-PUB-190131-3; (decreased area) WT + MO1-orc1 ZDB-PUB-190131-3
- cdon: (motile cilium decreased distribution) cdon<cdz1/cdz1> (AB) ZDB-PUB-240906-14; (motile cilium decreased amount) AB + MO1-cdon ZDB-PUB-240906-14; (lumen decreased area) cdon<cdz1/cdz1> (AB) ZDB-PUB-240906-14; 9 more
- cxcr4a: (cilium decreased amount) cxcr4a<um20/um20>; s870Tg ZDB-PUB-190821-8; (cilium decreased length) cxcr4a<um20/um20>; s870Tg ZDB-PUB-190821-8; (cell decreased amount) cxcr4a<um20/um20>; rw0405bTg; s870Tg ZDB-PUB-190821-8; 6 more
- dnaaf1: (cilium orientation Kupffer's vesicle) dnaaf1<tm317b/tm317b>; hsc5Tg ZDB-PUB-181127-43; (ciliary basal body position) dnaaf1<tm317b/tm317b> ZDB-PUB-181127-43; (cilium spatial pattern) dnaaf1<hu255H/hu255H> (TL) ZDB-PUB-080414-5; 2 more
- marcksl1b: (cilium decreased length) WT + MO2-marcksl1b ZDB-PUB-160825-7
- llgl2: (motile cilium decreased length) s870Tg + MO1-llgl2 ZDB-PUB-130403-12; (has fewer parts of type Kupffer's vesicle motile cilium) s870Tg + MO1-llgl2 ZDB-PUB-130403-12; (decreased area) s870Tg + MO1-llgl2 ZDB-PUB-130403-12; 5 more
- hs3st1l2: (motile cilium shortened) WT + MO1-hs3st1l2 ZDB-PUB-130903-45; (motile cilium decreased speed) WT + MO1-hs3st1l2 ZDB-PUB-130903-45

Identifier: ZFA:0000001
Synonyms: ciliated organ of asymmetry
Parent terms: is a anatomical entity; is a embryonic structure; part of tail bud
